# Regulation of CDH11 function

Organism: Homo sapiens
Source: Harmonizome dataset Reactome Pathways 2024
Set type: pathway
Association: protein-pathway associations from curated pathways
Measurement: association by literature curation

Genes (11):
- ADAM19 (ADAM metallopeptidase domain 19)
- ADAM33 (ADAM metallopeptidase domain 33)
- AMOT (angiomotin)
- ANGPTL4 (angiopoietin like 4)
- CDH11 (cadherin 11)
- CDH24 (cadherin 24)
- CDH8 (cadherin 8)
- CTNNA1 (catenin alpha 1)
- CTNNB1 (catenin beta 1)
- CTNND1 (catenin delta 1)
- JUP (junction plakoglobin)

Link: https://reactome.org/PathwayBrowser/#/R-HSA-9762292
